profile
Homo sapiens, Harmonizome dataset GeneRIF Biological Term Annotations

Set type: biological term
Association: gene-biological term associations from literature-supported statements describing functions of genes
Measurement: association by literature curation

Genes (626):
ABCA1, ABCB11, ABCC6, ABCC9, ABL1, ACE, ACHE, ADAM17, ADAM33, ADAMTS4, ADAMTS5, ADH1B, ADIPOQ, ADIPOR1, ADRA1B, ADRA2B, ADRB2, ADRB3, AFP, AGT, AHSG, AIRE, AKAP5, AKR1B1, ALAD,
ALB, ALDH2, AMACR, ANGPTL4, ANGPTL6, ANXA1, APAF1, APC, APLN, APOA1, APOA4, APOA5, APOB, APOC3, APOE, APP, AR, ARHGAP19, ARSB, ASPSCR1, ATP2A2, AURKA, AURKB, AURKC, AVP,
B3GAT1, B3GAT3, BAALC, BAMBI, BARD1, BAX, BCHE, BCL2, BCL6, BDKRB2, BDNF, BMI1, BRAF, BRCA1, C3, CA2, CAMP, CASP3, CASR, CBFB, CBS, CCL2, CCL3, CCL5, CCR9,
CD14, CD163, CD1A, CD1B, CD1C, CD1D, CD209, CD24, CD44, CD99, CDC25C, CDH1, CDH2, CDK2, CDKL5, CDKN1A, CDKN2A, CDKN2B, CDKN2B-AS1, CEBPA, CETP, CFH, CFTR, CGA, CGB3,
CHEK1, CHI3L1, CHRNA3, CHRNB3, CHRNB4, CHUK, CKAP4, CKM, CLDN3, CLOCK, CLU, CNR1, CNR2, COL11A1, COL1A1, COMT, CP, CREB3L1, CREB3L2, CRP, CRY2, CSF2, CST3, CST5, CSTP1,
CTLA4, CTNNB1, CTSK, CTSS, CUTA, CXCL10, CXCL8, CXCR2, CXCR3, CXCR5, CYP11A1, CYP17A1, CYP1B1, CYP27A1, CYP2B6, CYP2C19, CYP2C9, CYP2E1, CYP2J2, DAOA, DAOA-AS1, DCLK1, DCN, DDAH1, DEFB1,
DEFB103B, DEFB4A, DGCR8, DGKB, DISC1, DKC1, DLK1, DNMT1, DNMT3A, DNMT3L, DPP4, DRD1, DRD2, DRD4, DRD5, DUOX1, DUOX2, EBAG9, EBI3, EBP, EDN1, EFNA4, EFNB1, EFNB2, EGF,
EGFR, EGLN1, EGLN3, ELN, ENG, EPAS1, EPHA10, EPHB6, ERBB2, ERBB3, ERCC2, ERG, ESR1, ETS2, ETV6, F2, F2RL1, F2RL2, F8, FAAH, FABP2, FABP4, FAS, FASN, FBN1,
FCGR2A, FCGR3A, FCGRT, FCRL4, FGF19, FGF2, FGF21, FHL1, FKBP10, FLG, FLT1, FLT3, FMO3, FMO5, FMR1, FOXD3, FOXL1, FOXO1, FOXP3, FREM1, FSHB, FTO, FURIN, FUS, FUT9,
FXN, FZD4, GAD2, GALC, GATA3, GDAP1, GFAP, GGT1, GH1, GHRL, GLRA1, GNE, GNLY, GPC3, GPR17, GPT, GRIA1, GSK3B, GSTP1, GSTT1, GTF2I, GTF2IRD1, H19, HAVCR2, HBA1,
HBA2, HCRTR1, HCRTR2, HDAC1, HFE, HGF, HGS, HIF1A, HLA-A, HLA-B, HLA-DQA1, HLA-DQB1, HLA-DRB1, HLA-DRB3, HLA-G, HMGA2, HMGB1, HMGCR, HMMR, HNF1A, HSD3B2, HSPA5, HTR2A, HTR5A, HTRA3,
ICAM1, IDH1, IFI30, IFNA2, IFNG, IFNL3, IGF1, IGF2BP3, IGFBP2, IL10, IL17A, IL18, IL1B, IL1R1, IL24, IL27, IL2RA, IL33, IL4, IL5, IL6, IL6R, IL7, ILK, INHA,
INS, IRF5, IRF7, IRS1, ITGAM, ITGAV, ITGB1, ITGB5, JAK2, JAM3, KAT6A, KCNH2, KCNJ8, KCNN4, KCNQ1OT1, KCNQ2, KDM1A, KDR, KIR2DL2, KIR2DS2, KIR2DS5, KIR3DL1, KIR3DS1, KISS1, KIT,
KLF4, KRAS, KRT19, KRT20, KRT24, KRT7, LCAT, LDLR, LEP, LEPR, LGALS1, LIPA, LIPC, LIPG, LMNA, LPA, LPCAT1, LPIN1, LPL, LRP4, LRP5, LSS, LTF, MAPK1, MAPK3,
MAPT, MARCHF7, MARVELD2, MATN3, MAVS, MBL2, MBP, MDM2, MECP2, MEFV, MEN1, MERTK, MET, MGMT, MIR1-1, MIR101-1, MIR101-2, MIR10A, MIR10B, MIR124-1, MIR126, MIR133A1, MIR133B, MIR137, MIR146A,
MIR150, MIR16-1, MIR17, MIR182, MIR192, MIR196B, MIR206, MIR20A, MIR21, MIR221, MIR222, MIR26A1, MIR27A, MIR31, MIR3134, MIR330, MIR34A, MIR451A, MIR519D, MIR7-1, MIR7-2, MIR7-3, MIR9-1, MIR9-2, MIR9-3,
MLH1, MME, MMP2, MMP3, MMP7, MMP9, MPDZ, MPO, MSH2, MSH6, MT1A, MT2A, MTDH, MTHFR, MTOR, MTTP, MUC2, MYB, MYBPC3, MYC, MYCN, MYH10, MYH11, MYLIP, NAMPT,
NAT2, NCAM1, NCS1, NET1, NEWENTRY, NF2, NFKB1, NFKB2, NGF, NIPBL, NLRP3, NOD1, NOS3, NOTCH1, NPC1, NPM1, NPPA, NR1H3, NR1H4, NR1I3, NR3C1, NRAS, OGA, OGG1, OSMR,
P2RY1, P2RY11, P2RY2, P2RY4, P2RY6, PABPC1, PAFAH1B1, PALB2, PAX2, PAX3, PAX4, PAX8, PCSK7, PCSK9, PDPN, PEG10, PF4, PF4V1, PFN1, PGF, PGR, PIK3CA, PIP, PKLR, PLA2G2A,
PLA2G7, PLAT, PLAU, PLAUR, PLCB4, PLIN2, PMS2, PON1, POSTN, POU2F1, POU2F2, POU5F1, PPARA, PPARD, PPARG, PRMT6, PRND, PSEN1, PTEN, PTGIR, PTGS2, PTK2, PTPN1, PTPN6, PTPRJ,
RAF1, RAI1, RARRES2, RB1, RBP2, RBP4, RECQL5, REN, RET, RMDN3, ROCK1, RPLP1, RPLP2, RUNX1, RUNX2, RXRA, S100A4, S1PR5, SATB1, SCARB1, SEPTIN9, SERPINA3, SERPINB5, SERPINE1, SERPING1,
SHBG, SIRT1, SIRT2, SIX1, SLC11A1, SLC11A2, SLC19A2, SLC28A1, SLC3A1, SLC40A1, SLC46A1, SLC6A15, SLC6A17, SLC6A3, SLC6A4, SLC7A9, SMAD1, SMC1A, SNAI2, SNCA, SNRNP200, SOD1, SOX2, SP1, SPON1,
SPP1, SPR, SPTB, ST14, STAM, STAT1, STAT3, STAT5A, SUCLG1, SULT1A1, TAFAZZIN, TARDBP, TCF12, TCF3, TERT, TET2, TFE3, TFF3, TGFA, TGFB1, TGFBI, TGFBR1, TGFBR2, TGFBR3, TGM2,
TGM4, THRA, TIMP1, TIMP2, TIPE2, TLR2, TLR3, TLR4, TLR6, TLR7, TLR9, TNF, TNFRSF11B, TNFRSF13C, TNFSF13B, TOP1, TP53, TP73, TPD52, TPM1, TPMT, TRAF1, TRAF2, TREML2, TRIB2,
TRPM2, TRPM6, TRPM7, TSPAN1, TTBK2, UBE2D3, UCP3, UNC119, URGCP, UTF1, UTS2, VDR, VEGFA, VHL, VTCN1, VWF, WNK1, WRAP53, XAGE1B, XRCC1, XRCC3, XRCC5, XRCC6, YBX1, YWHAZ,
YY1
